# G-protein beta/gamma-subunit complex binding

Organism: Xenopus tropicalis
Source: Gene Ontology annotations
Aspect: molecular function
Evidence codes: IBA biological aspect of ancestor; IEA electronic annotation

Binding to a complex of G-protein beta/gamma subunits.

Genes annotated directly (1):
- gnas (GNAS complex locus): enables, IEA

Genes annotated directly: enables, IEA; IBA (13):
gnaz, gnat2, gnai2, gnao1, gnaq, gnai3, gna11, gna14, gnai1, gna15, gnal, gna13, gnat1

Identifier: GO:0031683
Parent terms: is a protein-containing complex binding
